Organism: Homo sapiens
Source: Enrichr library Rummagene signatures
Set type: gene sets mined from supplementary tables of open-access papers
Resource: https://rummagene.com/

Labelled down (246):
SAFB2 SF3B4 ZBTB22 TSKU TAF6 TRIM11 ESR1 SMO PTPN22 SMARCA2 MED1 SSB TGIF2 RBX1 RBM39 NFKBIB PINK1 ZNF513 CDH13 RBM14 ZNF444 TOP1 EIF2AK4 MORF4L1 WDR5
TRIM62 TRAF7 ERF U2AF2 TICAM1 SMAD1 CEBPA XRCC6 TRIM38 LEPR UBXN2A TAF8 SUPT5H NR2F6 POU2AF1 GMCL1 VTN SMAD6 HAMP MYBL2 ZFP36 SIRT6 PBX1 IRF5 PIR
EXOSC5 CHD8 ZNF205 IRAK1 TRIB2 F2RL1 PLA2G10 NOP2 TRIM8 RAF1 SNRNP70 RLIM MED22 MAML1 NFE2L3 SMARCB1 KANK2 POFUT1 TAF11 CTH KAT5 LTF RALY E2F3 RNF40
STRAP DNM2 TARS2 RBM15B SIX3 GMEB2 ZBTB16 MBTD1 EBF1 TAF15 CC2D1A S1PR1 RUVBL2 RNF41 ZNF324 TCF19 HIRA PKIG RAB27A MECP2 TCF7L1 PCK1 FGF10 RHOG SRSF9
NPNT HMG20B MTA1 PDPK2P ILK POLR2H PLA2G1B HMGA1 F2 ITGA6 DNTTIP1 SFPQ POLD1 SETD7 SOX8 TRIM24 NCOA2 SORBS3 MNT UBAP2 IRF6 MLLT1 LSM14A HCFC1 SAMHD1
ELP1 GATC WWC1 PTPA PTK2B NEDD4L RPS2 DDX12P TCF3 RPL9 PNRC1 PIM1 GSPT1 ZNF324B EP300 FZD2 PSMB10 IGF2 HNRNPR ETS1 TFE3 SRCAP MYBBP1A SCYL1 GTF2H4
POM121 MNAT1 MPV17L2 SPRED2 NSD3 NOS1 HNRNPUL1 CHEK2 NFKB2 IRF7 TNFSF13 ZNF524 RB1CC1 ZNF704 LMNA HINT1 SLC9A1 NFXL1 GREM2 MAVS PDPK1 LGR4 RGS2 TOB2 NKX6-1
TRADD TRABD ZNF219 SMARCD3 SMYD3 HGS HNRNPA0 F12 TP53INP1 CILK1 ZNF729 MKKS PAWR MED10 ONECUT1 RBM14-RBM4 RTF1 DDX11 PRKDC ZNF362 SCAP VARS2 PROX1 STAT1 SCRT2
MED12 KLF6 JUN FZD5 PRKD2 MAP2K3 ZNF91 RPL7 SNRPA CRY2 NR2F2 HIF1A ZNF107 TFAM P2RY1 HSF1 NFIA ZBTB26 ZNF208 MKNK2 ZNF655 RBPJ TIPARP POM121C SRPK1
NFYC LANCL2 MAP3K5 TNIP2 DDX11L8 TARBP2 ZNF99 HNRNPAB OLIG1 ELAVL1 MACROH2A2 PATZ1 POM121B DAXX FKBP8 EGFR OVOL1 GMCL2 YAP1 SATB1 TADA3

Gene list: PMC6547541-13059 2019 1713 MOESM2 ESM.xlsx-PageRank DN-Unnamed 28
Study: PMC6547541
